# avian

Organism: Homo sapiens
Source: Harmonizome dataset GeneRIF Biological Term Annotations
Set type: biological term
Association: gene-biological term associations from literature-supported statements describing functions of genes
Measurement: association by literature curation

Genes (30):
AR, CASP10, CD1B, CRIP2, CRK, CRKL, DAB1, EGFR, ETS1, HBM, IFNA1, IFNA2, IRF3, JUN, LEP, LGALS1, LGALS3, MAGI1, MAPK14, PARP10, RIGI, SCRIB, SKI, SLAMF1, ST3GAL4,
SUMO1, TMPRSS13, TNFSF10, TNFSF11, UBE2I
